TBX15 (T-box transcription factor 15)
Homo sapiens, ChEA3 tissue library, pancreas

Content: genes co-expressed with the factor in samples of this tissue

Co-expressed genes (300):
RXFP4, FHL2, SHH, AFAP1L2, ITGB5, LRP5, UGT1A10, TOX2, DUSP5P1, DPY19L1, ESPNL, TOR4A, MUS81, FOXL2, CTTN, HOXC11, FRMD8, ABCD1, REG4, SLCO4A1, FOXL1, IL31RA, OMP, PCNX3, ERAP2,
AP5B1, ITPRIPL1, MTND4P35, CRLF2, PLCD3, RPS6P8, RP11-435F17.3, PYCR1, PPARG, SLC1A5, MEPCE, TRPV2, DNMBP, HOXA13, HSD17B2, PSMC4, FOXL2NB, ZNRF2P1, CYB5R2, AHRR, BLID, SLC67A1-AS, PROB1, CARD18, HS3ST1,
AKAP1, NRG2, ATF5, CGAS, ZNF546, CYP2S1, R3HDML, HPCAL1, CPT1A, HOXC13, TRERF1, OTUB2, HOXC12, PITX1, BMP7, STEAP2, FAM43A, NFKBIB, GPR39, GABBR2, RP11-125H8.1, RP11-501C14.7, KCTD5, TIMM50, AC005077.14,
MYADML2, IGHV1-68, ELFN2, CIDEC, EPDR1, CTB-14A14.2, SLC10A3, ENTPD8, HTR1D, HHIPL2, TNRC18, SRMS, RELA, C11orf68, PCSK6, DLX3, ADM2, MUC17, MOSMO, HLA-DRB7, BMP4, IGLV3-29, RP11-71B7.1, IGFBP1, ZNF780B,
AVPR2, ZBTB45P1, PAF1, RIN1, HOXC10, RP11-344N17.2, IQSEC2, STAC, HLA-DRB6, ACER3, G6PD, FBL, ORAI1, PHLDA2, DRAP1, MUC5AC, CLMP, SSTR5, SOWAHC, TSPAN15, CABLES1, SLFN13, MON1B, MED15P5, EDAR,
RP11-812E19.9, MTCYBP16, SLC26A5, PEX10, TFF2, PHB1P5, GPS2P2, OVOL3, SLC25A10, BCL10, NLRX1, FOXO1B, AC083822.2, EFNB1, GGTLC5P, SLC35F2, SLC4A2, TNFSF15, FBXO27, MGAT4B, CHPF, TMEM278, TFF1, MCOLN2, CDC42EP2,
HMX2, SPTBN2, ADAMTS15, H3-4, HLA-U, MED29, ITLN1, SHB, EIF3B, SHISA2, OR2AL1P, ACOT12, UBE2S, SLC16A5, ANKRD63, RPS16, CPTP, AGBL2, RP11-146E13.5, HOXC6, RP11-241M13.2, VAX1, CAPN5, SLC9A1, PUS1,
LA16C-60H5.7, TBX18, TACC2, OR2AG2, HRH1, C1orf94, DHX37, HOXB6, RRM2, MAD1L1, CEND1, KLHL30, OOEP, RP11-126O22.1, BTG4, TMT1B, ATP8B3, HMX3, RP13-766D20.1, GPR35, SNX8, EVPL, LRFN4, APLP2, RHOG,
BAIAP2L1, SUPT5H, SLC6A20, SPATA25, EPHA2, KAZALD1, LHX1, FZD9, AC008427.2, BCAS1, MYBBP1A, WNT7B, MTND4P20, STEAP1, RP11-496I2.5, IL18, UGT1A3, CEP55, ARRB1, MT1L, AMIGO2, AC073150.6, ABCC1, PLEK2, C1QTNF8,
DKK1, INHBB, UNC93B1, PXN, MAP3K11, TMEM253, KIF4A, CLTA, ADGRE5, CCDC87, SLC35F6, LTBP3, PARP4P1, C1orf226, SLC16A13, CTD-2228K2.1, PABIR2, SAMD4B, RHPN2, ACSL5, RP11-762B21.5, MTND4P19, DDX43, AC004840.8, SNX18P7,
PAX2, SLC15A1, BMS1P8, AC098592.7, DYRK1B, SMAD3, EIF3K, ADORA2B, TPCN1, ZNF341, AC110615.1, HLA-H, TRIM59, CTSA, DNAAF5, SYT9, TBX1, BARX1, LRWD1, NGEF, TRIM65, UGT1A1, AKT2, ALG1L6P, SIGLEC16,
RPE65, MRGBP, ITGB4, AL357140.1, SLC35C1, TIAL1, AC114776.1, PRAME, ELOVL2, TRIM15, HTR1B, NEU4, PRR23A, CCDC137, B3GNT6, TMEM41B, FOXQ1, IGLVVI-25-1, KCTD1, TWNK, AC090505.5, SART1, FANCD2, ADRA1B, HOXB7
